Organism: Rattus norvegicus
Source: miEAA, GO Annotations indirect mature

microRNAs (3):
rno-miR-181a-5p, rno-miR-676, rno-miR-29a-3p

microRNA set: cellular response to glycine (GO:1905430)
